# NCIH1930

Organism: Homo sapiens
Source: Harmonizome dataset CCLE Cell Line Gene Mutation Profiles
Set type: cell line
Association: gene-cell line associations by mutation of gene in cell line
Measurement: gene mutation by hybrid capture sequencing

disease: carcinoma; classic small cell lung cancer (lung primary) (Cell Line Ontology, CLO_0008031)

Genes (162):
EXT2, ADAM28, TNIK, MAP3K1, LRP1B, RASGRF2, PRKDC, CSMD3, EP300, NEK3, HORMAD1, GUCY2C, KSR1, LRRC7, VEGFC, ERN2, TRPM6, PDE4DIP, MAP3K14, TLN1, ATF2, MCM3AP, LAMA1, TTK, MAP3K12,
OBSCN, TRIM33, IKZF1, HERC2, ITPR2, AXIN1, WNK2, PGR, TEK, ADGRG4, TP53, SLC6A8, NEK7, MGA, TTBK1, YWHAQ, RPS6KA1, DACH1, BCR, ZNF521, CASP9, EPHA5, AKAP12, CHEK2, CREB3L2,
MSH3, TCF12, TRPS1, LMTK2, MAPKBP1, DDR2, LATS1, FGFR3, CYP1B1, TTN, CNTN6, BCL2L1, DNAH8, CPNE5, NPR1, DAXX, JARID2, DICER1, ACACA, NR1H2, FLI1, THBS3, BCL11A, SEPTIN9, CACNB2,
MARK1, SMC2, MYO18B, CRP, FMN2, TRIM42, NCAPD3, MAML3, TRPM8, ADAM17, ADGRB3, TEC, NTRK2, IFNG, ATRX, FANCM, ILK, ROS1, PAK5, MAP4K1, ERC1, SMARCA4, ADCK1, FN1, GATA2,
MAP2K5, EDN1, NFATC1, ARHGAP29, ADAM29, NRK, GLYAT, TNN, DTX1, DLC1, MAP3K20, ZNF608, TNKS2, ISG15, CIC, TRIO, MECOM, TMEM123, MAP3K6, MAPKAPK3, RUNX1T1, RIMS2, FBN1, BAK1, PAX3,
ADAM22, ITGA7, RXRA, HSP90AB1, GRIN2B, CLTCL1, WEE2, GRIA3, STK31, SPEG, DNMT3B, MEN1, COQ8A, LATS2, ITGAV, PRKG1, RYK, INSRR, FGFR1, NLRP3, MTOR, CDC42BPG, AFF3, NCAM1, MUTYH,
CHL1, CSF3R, DST, PIK3C2G, CSNK2A1, SPEN, SMO, MAPK10, IKBKE, RGL2, ALPK1, LRP1
